Organism: Mus musculus
Source: Gene Ontology annotations
Aspect: biological process
Evidence codes: IDA direct assay

Genes annotated directly (1):
- Fpgt (fucose-1-phosphate guanylyltransferase): involved in, IDA PMID:14686921

Further genes annotated to more specific terms (1):
Hsd17b14

GO term: L-fucose metabolic process
The chemical reactions and pathways involving L-fucose, 6-deoxy-L-galactose, a sugar that occurs in fucans, a class of polysaccharides in seaweeds, especially Fucus species, and in the cell wall matrix of higher plants.
Identifier: GO:0042354
Synonyms: L-fucose metabolism
Parent terms: is a fucose metabolic process
Child terms with annotated genes: L-fucose catabolic process (1)
